Organism: Rattus norvegicus
Source: Rat Genome Database disease ontology annotations
Evidence codes: ISO sequence orthology

Genes annotated directly (1):
- Obscn (obscurin, cytoskeletal calmodulin and titin-interacting RhoGEF): ISO from ClinVar PMID:16199547 | susceptibility, ISO from OMIM

Disease: Rhabdomyolysis 1
An autosomal recessive disorder characterized by recurrent episodes of rhabdomyolysis beginning in the teenage years. Conferred by homozygous or compound heterozygous mutation in the OBSCN gene on chromosome 1q42.
Identifier: DOID:9009351
Synonyms: RHABDO1; Rhabdomyolysis, susceptibility to, 1
Parent terms: is a Rhabdomyolysis
